histone H2B ubiquitin ligase activity
Canis lupus familiaris, Gene Ontology annotations

Catalysis of the transfer of ubiquitin to a histone H2B substrate.

Identifier: GO:0141054
Parent terms: is a histone ubiquitin ligase activity
Child terms with annotated genes: histone H2B C-terminal K residue ubiquitin ligase activity (1)
Aspect: molecular function
Evidence codes: IEA electronic annotation

Genes annotated directly (1):
- MSL2 (MSL complex subunit 2): enables, IEA

Further genes annotated to more specific terms (1):
- RNF20 (ring finger protein 20)
